Organism: Mus musculus
Source: Enrichr library MGI Mammalian Phenotype Level 4 2024
Set type: genes associated with a phenotype
Resource: http://www.informatics.jax.org/

Genes (32):
- Adipoq (adiponectin, C1Q and collagen domain containing)
- Alkbh1 (alkB homolog 1, histone H2A dioxygenase)
- Ano6 (anoctamin 6)
- Asap1 (ArfGAP with SH3 domain, ankyrin repeat and PH domain1)
- Atp6v1h (ATPase, H+ transporting, lysosomal V1 subunit H)
- Cebpb (CCAAT/enhancer binding protein beta)
- Cilk1 (ciliogenesis associated kinase 1)
- Clec11a (C-type lectin domain family 11, member a)
- Col12a1 (collagen, type XII, alpha 1)
- Col1a1 (collagen, type I, alpha 1)
- Creb3l1 (cAMP responsive element binding protein 3-like 1)
- Crh (corticotropin releasing hormone)
- Crtap (cartilage associated protein)
- Drg2 (developmentally regulated GTP binding protein 2)
- Esr1 (estrogen receptor 1 (alpha))
- Flnb (filamin, beta)
- Fstl1 (follistatin-like 1)
- Fzd9 (frizzled class receptor 9)
- Id4 (inhibitor of DNA binding 4)
- Ifngr1 (interferon gamma receptor 1)
- Il11 (interleukin 11)
- Isg15 (ISG15 ubiquitin-like modifier)
- Itgb2 (integrin beta 2)
- Kdm6b (KDM1 lysine (K)-specific demethylase 6B)
- Kl (klotho)
- Lrp5 (low density lipoprotein receptor-related protein 5)
- Med31 (mediator complex subunit 31)
- Mgp (matrix Gla protein)
- Naca (nascent polypeptide-associated complex alpha polypeptide)
- Nedd4 (neural precursor cell expressed, developmentally down-regulated 4)
- Nell1 (NEL-like 1)
- Nipbl (NIPBL cohesin loading factor)

Gene set: Decreased Bone Ossification MP:0020040
